# autosomal recessive nonsyndromic deafness 61

Organism: Caenorhabditis elegans
Source: Alliance of Genome Resources disease annotations
Evidence codes: IEA electronic annotation

An autosomal recessive nonsyndromic deafness that is characterized by early childhood-onset moderate to severe sensorineural hearing loss and has material basis in mutation in the SLC26A5 gene on chromosome 7q22.

Associated genes (2):
- sulp-8 (STAS domain-containing protein): implicated via orthology, IEA based on SLC26A5 (Hsa)
- sulp-7 (SLC26A/SulP transporter domain-containing protein;STAS domain-containing protein): implicated via orthology, IEA based on SLC26A5 (Hsa)

Identifier: DOID:0110513
Synonyms: autosomal recessive deafness 61; AUTOSOMAL RECESSIVE NONSYNDROMIC HEARING LOSS 61; DFNB61
Parent terms: is a autosomal recessive nonsyndromic deafness
